GO term: clathrin-coated endocytic vesicle
Species: Sus scrofa
Database: Gene Ontology annotations
Description: A clathrin-coated, membrane-bounded intracellular vesicle formed by invagination of the plasma membrane around an extracellular substance.
Identifier: GO:0045334
Parent terms: is a clathrin-coated vesicle; is a endocytic vesicle
Child terms with annotated genes: clathrin-coated endocytic vesicle membrane (11)
Aspect: cellular component
Evidence codes: IBA biological aspect of ancestor; IEA electronic annotation; ISS sequence or structural similarity

Genes annotated directly (7):
- CEMIP (cell migration inducing hyaluronidase 1): located in, IEA
- CLTC (clathrin heavy chain): is active in, IBA
- CTLA4 (cytotoxic T-lymphocyte associated protein 4): located in, IEA
- INPP5F (inositol polyphosphate-5-phosphatase F): is active in, IBA | located in, IEA
- LMBRD1 (LMBR1 domain containing 1): located in, IEA
- MYO1E (myosin IE): colocalizes with, IEA
- MYO6 (myosin VI): colocalizes with, IEA; ISS

Further genes annotated to more specific terms (11):
- AP2M1 (adaptor related protein complex 2 subunit mu 1)
- SLC18A3 (solute carrier family 18 member A3)
- PPP1R21 (protein phosphatase 1 regulatory subunit 21)
- TYRP1 (tyrosinase related protein 1)
- EPS15 (epidermal growth factor receptor pathway substrate 15)
- STON2 (stonin 2)
- AP2B1 (adaptor related protein complex 2 subunit beta 1)
- TBC1D5 (TBC1 domain family member 5)
- AP2S1 (adaptor related protein complex 2 subunit sigma 1)
- AP2A2 (adaptor related protein complex 2 subunit alpha 2)
- AP2A1 (adaptor related protein complex 2 subunit alpha 1)
